Kinase: MYLK (myosin light chain kinase)
Species: Homo sapiens
Database: KEA3, GTEx.coexp library
Content: genes co-expressed with the kinase across GTEx samples

Co-expressed genes (299):
ABL1, ACTG2, ACTN1, ADAM33, ADAMTS9-AS1, ADAMTSL3, ADARB1, ADCY5, ADH5, AFAP1, AKT3, ALDH1B1, ANGPTL1, ANKS1A, ANO6, ANTXR2, AOC3, ARHGAP10, ARHGEF25, ARHGEF26, ARMC9, ATF4, ATL2, ATL3, ATP2B4,
BAG2, BCHE, BCL9, BMP3, BMPR1A, BOC, BTC, C1QTNF7, C3orf70, CAB39L, CACNA1C, CACNA1H, CACNB2, CALD1, CAMK2G, CAVIN1, CC2D2A, CCDC102A, CCDC69, CCDC9B, CHMP3, CHRM3, CNN1, COL4A2, COL4A5,
COL4A6, COL6A1, CORO1C, CPXM2, CRTC3, CSPG4, CSRP1, CZIB, DACT3, DAPK3, DCHS1, DCP1B, DENND2B, DES, DHX35, DIP2C, DIP2C-AS1, DIXDC1, DMPK, DNAJB5, DORIP1, DPYSL3, DSTN, DVL3, EHBP1L1,
EMILIN1, EML1, ENAH, EOGT, EPHA7, ESYT2, FAM20B, FBXL22, FBXO30, FENDRR, FERMT2, FGL2, FLNA, FNBP1, FOXF1, FOXF2, FOXP1, FOXP2, FZD7, GJC1, GLP2R, GOLPH3, GPC4, GPR161, GPR21,
GTF2A1L, GUCY1A1, HAND2, HAND2-AS1, HECTD2, HEPH, HMCN2, HOXA2, HOXA3, HOXA4, HOXB-AS3, HOXB2, HOXB3, HOXB4, HPSE2, HS1BP3, HSPB8, HSPG2, IGSF9B, ILK, INAFM2, INPP5A, IRAG1, ITGA1, JAM3,
JMY, JPH2, KANK2, KATNAL1, KCNMA1, KCNMB1, KCNQ4, KCTD10, KIAA0753, KITLG, KLHL23, KLHL42, LBR, LIMS2, LINC00857, LINC01082, LINC01278, LINC01695, LINC01797, LINC01798, LINC01799, LMOD1, LPP, LRCH2, LRRFIP1,
LSM11, LZTS2, MAB21L2, MAF1, MAMDC2, MANBAL, MAP3K20, MAPRE1, MARVELD1, MBNL1-AS1, MED22, MEIS1, MEIS2, METTL24, MFHAS1, MOB2, MRGPRD, MRGPRF, MRGPRF-AS1, MSRB3, MXRA7, MYADM, MYH11, MYL6, MYL9,
MYOCD, NIBAN1, NKX3-2, NKX6-1, NME4, NRP2, NT5DC3, NTN1, OSBPL5, PALLD, PARVA, PBX1, PCDH7, PCSK7, PDE5A, PDLIM4, PDLIM7, PDZRN3, PDZRN4, PGM5, PKIG, PLA2G2C, PLEKHO1, PPP1CB, PPP1R12A,
PPP1R12B, PPP1R12C, PPP1R14A, PRDM11, PRICKLE2, PRUNE2, PTBP2, PTGFRN, PTMS, PYGB, RAB23, RAMP1, RANBP3, RAP1A, RASL12, RASSF3, RBPMS, RBPMS2, REEP1, RGS2, RNF150, RNF216, RNF216-IT1, ROR2, RRAS,
RRP8, RSU1, RTL3, S1PR3, SACK1D, SAE1, SAXO6, SCMH1, SEC23A, SELENOM, SEMA3A, SEMA3C, SEMA3E, SERTAD4-AS1, SETBP1, SETD1B, SH3BGRL, SLMAP, SMC2-DT, SMTN, SNAPC2, SORBS1, SPEG, SPOP, SRF,
SSC5D, STON1, STON1-GTF2A1L, SVIL, SYDE1, SYDE2, SYNM, SYNPO2, TACC1, TACR2, TAGLN, TBC1D1, TCEAL1, TCEAL4, TEAD2, TEAD3, TES, TGFB1I1, THUMPD1, TLN1, TMEM200B, TMEM252, TNFSF12, TNRC18, TNS1,
TOR1AIP1, TPCN2, TPM1, TPM2, TRMT61A, TSHZ3, TSPAN2, TTC23, TUBB6, TWSG1, UBE2Q2, UBP1, UNC45A, USP12, USP3-AS1, VCL, VEZF1, WDR1, WLS, WWTR1, ZC4H2, ZEB1, ZNF219, ZNF503
